abrogate
Homo sapiens, Harmonizome dataset GeneRIF Biological Term Annotations

Set type: biological term
Association: gene-biological term associations from literature-supported statements describing functions of genes
Measurement: association by literature curation

Genes (57):
ADIPOQ, AKT1, APAF1, BCL2, BCL6, BIRC5, CAMK2A, CASP8, CASP9, CCNB1, CD209, CDKN1A, CDKN1B, CLCN1, CYP2D6, DCN, DICER1, EGFR, ERBB3, ERBB4, GPNMB, HLA-B, HSPA9, ID1, IGF1,
IGFBP3, ING1, JUN, KIR3DL1, LASP1, LEP, LRP1, MALT1, MIR205, MTMR2, MTOR, MUC1, NISCH, OBSL1, PPM1D, RIGI, RTEL1, SBF1, SIAH1, SLC19A3, SMAD4, SMARCA4, SNAP25, SNCAIP, STX1A,
TNF, TNFSF10, TOB1, TP53, TRPM1, TXNIP, UIMC1
